Rubella virus strain TO-336 vaccine: curated Gene Ontology annotations
Source: UniProt-GOA
Evidence codes: ISS sequence or structural similarity

5'-3' RNA polymerase activity (molecular function, GO:0034062)
- Q99IE7 (Non-structural polyprotein p200): enables, ISS

ATP hydrolysis activity (molecular function, GO:0016887)
- Q99IE7: enables, ISS

ribonucleoside triphosphate phosphatase activity (molecular function, GO:0017111)
- Q99IE7: enables, ISS

host cell Golgi membrane (cellular component, GO:0044178)
- Q99IE6 (Structural polyprotein): located in, ISS

host cell cytoplasm (cellular component, GO:0030430)
- Q99IE7: located in, ISS

host cell membrane (cellular component, GO:0033644)
- Q99IE7: located in, ISS

host cell mitochondrion (cellular component, GO:0033650)
- Q99IE6: located in, ISS

virion membrane (cellular component, GO:0055036)
- Q99IE6: located in, ISS
